Organism: Rattus norvegicus
Source: Rat Genome Database disease ontology annotations
Further genes annotated only to more specific terms: 1447
Evidence codes: IDA direct assay; IEP expression pattern; IMP mutant phenotype; ISO sequence orthology

Genes annotated directly (65):
- Abat (4-aminobutyrate aminotransferase): IDA PMID:10375453
- Acta2 (actin alpha 2, smooth muscle): ISO from CTD PMID:19458120
- Adnp (activity-dependent neuroprotector homeobox): IDA PMID:18414890
- Adora1 (adenosine A1 receptor): ISO from CTD PMID:18950269
- Adora3 (adenosine A3 receptor): ISO from CTD PMID:7774659
- Akt2 (AKT serine/threonine kinase 2): IMP PMID:19084003
- Angpt2 (angiopoietin 2): IDA PMID:19672036
- Anxa1 (annexin A1): IEP PMID:17653046
- Arid1b (AT-rich interaction domain 1B): IDA PMID:14633620; IEP PMID:14633620
- Atg5 (autophagy related 5): IEP PMID:25435100
- Avp (arginine vasopressin): ISO from CTD PMID:10440088
- Bax (BCL2 associated X, apoptosis regulator): ISO from CTD PMID:15172883
- Becn1 (beclin 1): IEP PMID:25435100
- Calca (calcitonin-related polypeptide alpha): IMP PMID:21181115
- Ccl2 (C-C motif chemokine ligand 2): ISO PMID:15308783
- Cd68 (Cd68 molecule): ISO from CTD PMID:19458120
- Ckm (creatine kinase, M-type): ISO from CTD PMID:21912612
- Cp (ceruloplasmin): ISO from CTD PMID:15668637
- Crhr2 (corticotropin releasing hormone receptor 2): IDA PMID:19429103
- Cx3cl1 (C-X3-C motif chemokine ligand 1): IDA PMID:18006432
- Cxcl10 (C-X-C motif chemokine ligand 10): ISO PMID:16709871
- Cxcl12 (C-X-C motif chemokine ligand 12): ISO from CTD PMID:18227068
- Cxcr3 (C-X-C motif chemokine receptor 3): ISO from CTD PMID:12517959
- Cycs (cytochrome c, somatic): ISO from CTD PMID:15172883
- Dll4 (delta like canonical Notch ligand 4): IEP PMID:25834117 | ameliorates, ISO PMID:22252294
- Egr1 (early growth response 1): ISO from CTD PMID:12468449
- Flt1 (Fms related receptor tyrosine kinase 1): ISO PMID:17823371
- Gja1 (gap junction protein, alpha 1): IEP PMID:24728265
- Gjb2 (gap junction protein, beta 2): IEP PMID:24728265
- Hmox1 (heme oxygenase 1): ISO from CTD PMID:15036356
- Htr1b (5-hydroxytryptamine receptor 1B): IEP PMID:12393100
- Il18 (interleukin 18): IEP PMID:21289055
- Il6 (interleukin 6): ISO from CTD PMID:18091701
- Itgav (integrin subunit alpha V): IDA PMID:15956135
- Lipc (lipase C, hepatic type): IEP PMID:1918876
- Lonp1 (lon peptidase 1, mitochondrial): IDA PMID:12082077
- Map1lc3a (microtubule-associated protein 1 light chain 3 alpha): IEP PMID:25435100
- Mapk9 (mitogen-activated protein kinase 9): ISO from CTD PMID:19667931
- Mmp14 (matrix metallopeptidase 14): IDA PMID:16077081
- Mmp2 (matrix metallopeptidase 2): ISO PMID:12842442
- Mmp9 (matrix metallopeptidase 9): ISO PMID:15047130
- Mthfr (methylenetetrahydrofolate reductase): susceptibility, ISO PMID:17719079
- Muc13 (mucin 13, cell surface associated): IEP PMID:22768227
- Muc2 (mucin 2, oligomeric mucus/gel-forming): IEP PMID:22768227
- Nos3 (nitric oxide synthase 3): ISO from CTD PMID:15036356
- Oxt (oxytocin/neurophysin I prepropeptide): ISO from CTD PMID:10440088
- Pcna (proliferating cell nuclear antigen): ISO from CTD PMID:19458120
- Plau (plasminogen activator, urokinase): ISO from CTD PMID:15557913; ISO PMID:17653104
- Pparg (peroxisome proliferator-activated receptor gamma): ISO from CTD PMID:12468449
- Prkca (protein kinase C, alpha): IEP PMID:17700073
- Ptges (prostaglandin E synthase): IEP PMID:12431630
- Ptk2 (protein tyrosine kinase 2): IEP PMID:17620366
- Raf1 (Raf-1 proto-oncogene, serine/threonine kinase): ISO PMID:16172266
- Ren (renin): ISO from CTD PMID:3915608
- S100a4 (S100 calcium-binding protein A4): ISO from CTD PMID:19458120
- Selp (selectin P): ISO PMID:21885854
- Serpinh1 (serpin family H member 1): ISO from CTD PMID:19458120
- Sf1 (splicing factor 1): IDA PMID:10103072
- Sod1 (superoxide dismutase 1): ISO from CTD PMID:10698074
- Sod2 (superoxide dismutase 2): ISO from CTD PMID:11328670
- Sst (somatostatin): ISO from CTD PMID:18624922
- Thbd (thrombomodulin): IEP PMID:19461288
- Tnfrsf1a (TNF receptor superfamily member 1A): IDA PMID:14970118
- Tp53 (tumor protein p53): IEP PMID:18337831; ISO from CTD PMID:15172883
- Xdh (xanthine dehydrogenase): ISO from CTD PMID:22688000

Disease: ischemia
A vascular disease that is characterized by a restriction in blood supply to tissues.
Identifier: DOID:326
Synonyms: ischemias
Parent terms: is a vascular disease; is a Pathologic Processes
Child terms with annotated genes: limb ischemia (23); retinal ischemia (8); brain ischemia (647); compartment syndrome (2); Reperfusion Injury (830); Intestinal Ischemia (47); Renal Ischemia (3); No-Reflow Phenomenon (3); Infarction (6); Gastric Ischemia (2); Myocardial Ischemia (952)
